Organism: Homo sapiens
Source: Harmonizome dataset TISSUES Curated Tissue Protein Expression Evidence Scores
Set type: tissue
Association: protein-tissue associations by integrating evidence from manual literature curation
Measurement: association by literature curation

Genes (27):
ASH1L, ATAD1, ATAD3A, ATP6V1F, ATRIP, C14orf93, CBFA2T3, CRMP1, EPCAM, FAM76B, FOS, GUF1, HOXB7, HTR1A, HUNK, KIF14, KIF16B, KMT2A, NUDT6, PRRC2B, RPS27A, TARS1, TRAF3IP3, UBA52, UBB,
UBC, XPA

Gene list: non-small cell lung cancer cell
A general term comprising all lung carcinomas except small cell carcinoma, and including adenocarcinoma of the lung, large cell carcinoma, and squamous cell carcinoma. (BRENDA Tissue and Enzyme Source Ontology, BTO_0002058)
